GO term: cardiac muscle tissue morphogenesis
Species: Homo sapiens
Database: Gene Ontology annotations
Description: The process in which the anatomical structures of cardiac muscle tissue are generated and organized.
Identifier: GO:0055008
Synonyms: heart muscle morphogenesis
Parent terms: is a muscle tissue morphogenesis; part of heart morphogenesis; part of cardiac muscle tissue development
Child terms with annotated genes: cardiac muscle tissue growth involved in heart morphogenesis (2); atrial cardiac muscle tissue morphogenesis (5); ventricular cardiac muscle tissue morphogenesis (38)
Aspect: biological process
Evidence codes: IBA biological aspect of ancestor; IEA electronic annotation; IMP mutant phenotype; ISS sequence or structural similarity

Genes annotated directly (11):
- ANKRD1 (ankyrin repeat domain 1): involved in, IMP PMID:19525294; IMP PMID:19608030
- ZFPM2 (zinc finger protein, FOG family member 2): involved in, IEA
- NOTCH1 (notch receptor 1): involved in, ISS; IEA
- ACTC1 (actin alpha cardiac muscle 1): involved in, ISS
- ZFPM1 (zinc finger protein, FOG family member 1): involved in, ISS; IEA
- NKX2-5 (NK2 homeobox 5): involved in, IMP PMID:11889119; ISS; IEA
- TBX20 (T-box transcription factor 20): involved in, ISS; IEA
- MYLK2 (myosin light chain kinase 2): involved in, IMP PMID:16448786; IBA
- TCAP (titin-cap): involved in, IMP PMID:9817758; IBA
- BMP2 (bone morphogenetic protein 2): involved in, ISS
- TTN (titin): involved in, IMP PMID:9817758; IEA

Further genes annotated to more specific terms (37):
BMP10 BMPR1A DLL4 DSP EDNRA ENG FGFR2 FKBP1A FOXH1 HAND1 ISL1 LRP2 MED1 MIR195 MYBPC3 MYH6 MYH7 MYL2 MYL3 NOG NRG1 PKP2 POU4F1 PROX1 RBPJ
RYR2 S1PR1 SMAD4 SMAD7 TGFB1 TGFB2 TGFBR1 TGFBR3 TNNC1 TNNI3 TNNT2 TPM1
